# nematode larval development (GO:0002119)

Organism: Caenorhabditis elegans
Source: WormEnrichr library GO Biological Process GeneRIF
Set type: genes linked to the term through PubMed papers that mention both

Genes (245):
haf-9, din-1, ral-1, pop-1, daf-4, kpc-1, hut-1, srbc-64, pab-2, pab-1, cebp-1, gpa-12, ain-2, pst-1, sea-2, lim-7, sid-3, daf-12, sys-1, peb-1, wrn-1, lin-14, tim-1, hpl-1, wts-1,
unc-43, alg-1, zmp-2, glf-1, rict-1, lin-46, mcm-4, sun-1, daf-2, lgg-1, sym-1, gck-3, kdp-1, nos-2, egl-30, dcap-1, elt-6, nhr-60, meg-1, cdc-25.1, evl-18, sax-3, nhr-49, pyp-1, sup-26,
asd-2, dgn-1, bec-1, gtl-2, catp-1, apl-1, end-1, hsr-9, let-526, zag-1, hsf-1, vhp-1, elt-1, tbx-2, dcap-2, lin-39, srp-2, mpk-1, ins-1, ahr-1, mig-17, emr-1, cdc-42, glp-1, ifg-1,
nst-1, exc-7, gld-1, ccdc-55, sop-2, cdh-4, cgr-1, lin-44, atp-2, myrf-2, mbr-1, mab-10, rpl-37A, rbr-2, dbl-1, mir-35, lin-26, ubr-5, let-363, nhr-23, skn-1, age-1, srbc-66, unc-52, ins-4,
chn-1, sbp-1, mrp-1, lec-10, oig-1, glr-1, daf-28, iff-1, efl-1, pek-1, nhr-8, vha-8, let-418, acn-1, irx-1, csk-1, unc-85, unc-101, lin-28, wrm-1, svh-1, ubc-9, egl-18, acox-1.1, pha-4,
puf-8, xrn-2, agef-1, mau-2, cut-1, cpz-1, vha-20, daf-9, daf-18, osm-3, sel-7, aap-1, tra-1, nuo-1, nos-1, let-23, hsd-1, mir-84, gla-3, par-3, hpl-2, lin-42, elo-5, ins-18, haf-4,
xnp-1, nhr-40, lon-8, rps-14, pros-1, unc-2, daf-16, elo-6, hlh-17, unc-37, pcm-1, ire-1, end-3, ctbp-1, feh-1, unc-36, jmjd-1.2, pot-1, che-3, phb-1, vrk-1, ceh-13, bir-1, alr-1, meg-2,
arf-5, lin-23, ain-1, nuc-1, lin-12, ist-1, brc-1, lit-1, unc-40, top-1, xbp-1, rsks-1, mig-2, nos-3, lgg-2, clk-1, let-60, egl-17, clk-2, ina-1, tmc-1, mig-5, vgln-1, chs-2, myrf-1,
lem-2, vab-3, eya-1, spr-4, ani-2, tbc-2, daf-6, pps-1, pst-2, pax-3, tax-4, lin-4, ocr-2, nhr-31, mig-39, jmjd-3.1, nlp-22, egl-43, nipi-3, rnt-1, nas-37, atfs-1, let-7, act-1, crn-7,
klf-3, nhr-67, mir-241, qua-1, lin-29, cki-1, chs-1, pabp-2, hbl-1, lin-35, kin-20, wrt-5, mls-1, rap-1, nhr-25, cdc-25.2, spr-3, sel-12, wdr-5.1, asna-1
